Organism: Homo sapiens
Source: Enrichr library Rare Diseases GeneRIF Gene Lists
Set type: genes associated with a disease
Resource: https://www.ncbi.nlm.nih.gov/gene/about-generif

Genes (70):
CDK1, APOB, TPT1, CCNA2, RHEB, SLC2A1, CDKN1B, NOS2, YWHAZ, P2RY4, GSK3B, IRS1, P2RY1, CUL4B, PTEN, CXCR4, CXCL12, FOXO1, CTSK, SKP2, PKM, CTNND1, CDC42, TRPC4, PKD1,
TSC1, RAC1, UBE3A, PARP1, KCND2, PTPA, SLC2A3, MMP2, PAFAH1B1, NFKB1, RPS6KB1, RHOA, ADIPOQ, FOXO4, TSC2, PAK2, IL18, KCND1, CRTC1, AKT1, FKBP8, DDIT4, BIRC5, IGF1R, GRM5,
PRKAB1, CD200, FOXO3, IRF7, CD47, MTOR, EMX2, RIPK3, NF1, EIF4EBP1, CCNB1, FLNA, BRAF, IKBKB, GRM1, VHL, IGFBP1, P2RY2, CTAGE1, RPS6KA1

Gene list: Tuberous sclerosis type 2
